# ANTERIOR SEGMENT DYSGENESIS

Organism: Homo sapiens
Source: Enrichr library ClinVar 2025
Set type: genes associated with a disease
Resource: https://www.ncbi.nlm.nih.gov/clinvar/

Genes (9):
CPAMD8, CYP1B1, FOXC1, FOXE3, ITPR1, PITX2, PITX3, PXDN, RYR1
